# rno-miR-15b-5p

Organism: Rattus norvegicus
Source: miRDB v6.0
Method: targets predicted by MirTarget, scored from 50 to 100; a score above 80 is most likely real

Predicted targets, score 80 to 90 (106):
Spag7, Kcnq5, Glud1, Nrbp1, Sall1, Fry, Lurap1l, Slit2, Apln, Iars1, Cdc25a, Hspa4l, Pip4p1, Clcn3, Syde2, Capn6, Traf3, Adgrl2, Rfx5, Lats1, Nfatc3, Ago1, S100pbp, Zfp105, Rreb1,
Ywhah, Zfp367, Lrig2, Kbtbd2, Rbm6, Ccnt2, Ist1, Ppp1r11, Cpsf7, Mink1, Ret, Arhgdia, Med26, Mmachc, Socs6, Map1lc3b, Arih1, Abtb2, Adamts12, Dcaf7, Cdk8, Fasn, Axin2, Plcxd2, Adcy5,
Ccdc28a, Clock, Myt1l, Wap, Rab10, Atp11a, Pam, Rere, Scoc, Tbl1xr1, Bmpr1a, Dll1, Peli3, Omg, Kif1c, Rnf144b, Zfp275, Man2a2, Dixdc1, Mesp2, Zfp362, Arhgap12, Helz, Cmpk1, Wbp11,
Stxbp3, Rps19bp1, Sema6d, Ipo7, Cdc37l1, Cnot6l, Fermt2, Stradb, Synj1, Rab9b, Abhd13, Wsb1, Rapgef2, Zbtb46, Atp1b4, Cbfa2t3, Ddx3x, Mex3c, Adissp, C13h1orf21, Tp53inp2, Sec14l4, Sstr3, Cyp26b1, Xpo7,
Armh4, Mylk, Kif5c, Dsel, Dync1li2, Btrc

Predicted targets, score 90 to 100 (78):
- Aff4 (ALF transcription elongation factor 4)
- Ahcyl2 (adenosylhomocysteinase-like 2)
- Arl2 (ARF like GTPase 2)
- Ash1l (ASH1 like histone lysine methyltransferase)
- Bicd1 (BICD cargo adaptor 1)
- Borcs6 (BLOC-1 related complex subunit 6)
- C13h1orf74 (similar to human chromosome 1 open reading frame 74)
- Cacul1 (CDK2-associated, cullin domain 1)
- Capza2 (capping actin protein of muscle Z-line subunit alpha 2)
- Ccdc32 (coiled-coil domain containing 32)
- Ccne1 (cyclin E1)
- Cdca4 (cell division cycle associated 4)
- Cdk17 (cyclin-dependent kinase 17)
- Cfap45 (cilia and flagella associated protein 45)
- Chac1 (ChaC glutathione-specific gamma-glutamylcyclotransferase 1)
- Colq (collagen like tail subunit of asymmetric acetylcholinesterase)
- Crebrf (CREB3 regulatory factor)
- Dclk1 (doublecortin-like kinase 1)
- Entpd7 (ectonucleoside triphosphate diphosphohydrolase 7)
- Erlin2 (ER lipid raft associated 2)
- Higd1a (HIG1 hypoxia inducible domain family, member 1A)
- Islr (immunoglobulin superfamily containing leucine-rich repeat)
- Kif23 (kinesin family member 23)
- Lrrc32 (leucine rich repeat containing 32)
- Luzp1 (leucine zipper protein 1)
- Map2k1 (mitogen activated protein kinase kinase 1)
- Megf8 (multiple EGF-like-domains 8)
- Mgat4a (alpha-1,3-mannosyl-glycoprotein 4-beta-N-acetylglucosaminyltransferase A)
- Mob4 (MOB family member 4, phocein)
- N4bp1 (Nedd4 binding protein 1)
- Ncs1 (neuronal calcium sensor 1)
- Nectin1 (nectin cell adhesion molecule 1)
- Nuak2 (NUAK family kinase 2)
- Nup210 (nucleoporin 210)
- Nup50 (nucleoporin 50)
- Otx1 (orthodenticle homeobox 1)
- Pafah1b1 (platelet-activating factor acetylhydrolase 1b, regulatory subunit 1)
- Pced1a (PC-esterase domain containing 1A)
- Phf19 (PHD finger protein 19)
- Pip4p2 (phosphatidylinositol-4,5-bisphosphate 4-phosphatase 2)
- Polr3f (RNA polymerase III subunit F)
- Prr16 (proline rich 16)
- Pth (parathyroid hormone)
- Pwwp2b (PWWP domain containing 2B)
- Rai2 (retinoic acid induced 2)
- Reck (reversion-inducing-cysteine-rich protein with kazal motifs)
- Reep1 (receptor accessory protein 1)
- Rnf217 (ring finger protein 217)
- Sec61a1 (SEC61 translocon subunit alpha 1)
- Sepsecs (Sep (O-phosphoserine) tRNA:Sec (selenocysteine) tRNA synthase)
- Slc12a2 (solute carrier family 12 member 2)
- Slc22a20 (solute carrier family 22 member 20)
- Smad7 (SMAD family member 7)
- Spsb4 (splA/ryanodine receptor domain and SOCS box containing 4)
- Spta1 (spectrin, alpha, erythrocytic 1)
- Sptbn2 (spectrin, beta, non-erythrocytic 2)
- Srpra (SRP receptor subunit alpha)
- Tbp (TATA box binding protein)
- Tbpl1 (TATA-box binding protein like 1)
- Tfap2a (transcription factor AP-2 alpha)
- Tgfbr3 (transforming growth factor beta receptor 3)
- Tlk1 (tousled-like kinase 1)
- Tll1 (tolloid-like 1)
- Tmem178b (transmembrane protein 178B)
- Tnrc6b (trinucleotide repeat containing adaptor 6B)
- Ube4b (ubiquitination factor E4B)
- Uqcrq (ubiquinol-cytochrome c reductase, complex III subunit VII)
- Usp42 (ubiquitin specific peptidase 42)
- Vegfa (vascular endothelial growth factor A)
- Wee1 (WEE1 G2 checkpoint kinase)
- Wipi2 (WD repeat domain, phosphoinositide interacting 2)
- Wnt7a (Wnt family member 7A)
- Ythdc1 (YTH N6-methyladenosine RNA binding protein C1)
- Zbtb39 (zinc finger and BTB domain containing 39)
- Zc2hc1a (zinc finger, C2HC-type containing 1A)
- Zfhx4 (zinc finger homeobox 4)
- Zfp622 (zinc finger protein 622)
- Zfyve1 (zinc finger FYVE-type containing 1)

Transcript models since retired from RefSeq, score 80 or more (1):
NM_001107005
